Organism: Homo sapiens
Source: Human Phenotype Ontology gene annotations

Genes with this phenotype in their diseases (1):
- KIF22 (kinesin family member 22): spondyloepimetaphyseal dysplasia with multiple dislocations (OMIM:603546)

Phenotype: Streaky metaphyseal sclerosis
The presence of streaks (bands) of abnormally increased density of metaphyseal bone.
Identifier: HP:0005092
Synonyms: Streak increase in bone density in wide portion of wide bone
Parent terms: is a Metaphyseal sclerosis
